positive regulation of antral ovarian follicle growth (GO:2000388)
Homo sapiens, miEAA, GO Annotations indirect mature

microRNAs (1):
hsa-miR-7-5p
